Organism: Candida parapsilosis CDC317
Source: Gene Ontology annotations
Aspect: biological process
Evidence codes: IEA electronic annotation

Genes annotated directly (1):
- GLK1 (glucokinase): acts upstream of or within, IEA

Further genes annotated to more specific terms (1):
- ADH1 (Adh1p)

GO term: pyruvate fermentation
The fermentation process resulting in the oxygen-independent conversion of pyruvate to reduced end products (e.g., lactate, ethanol, and acetate), accompanied by the concomitant oxidation of NADH to NAD.
Identifier: GO:0019660
Parent terms: is a fermentation; is a pyruvate catabolic process
Child terms with annotated genes: pyruvate fermentation to ethanol (1)
